GO term: RSC-type complex
Species: Schizosaccharomyces pombe
Database: Gene Ontology annotations
Description: A SWI/SNF-type complex that contains a bromodomain containing-protein, such as yeast Rsc1 or Rsc4 or mammalian PB1/BAF180. The RSC complex is generally recruited to RNA polymerase III promoters and is specifically recruited to RNA polymerase II promoters by transcriptional activators and repressors; it is also involved in non-homologous end joining.
Identifier: GO:0016586
Synonyms: PBAF complex; Polybromo- and BAF containing complex; SWI/SNF complex B
Parent terms: is a SWI/SNF superfamily-type complex
Aspect: cellular component
Evidence codes: IBA biological aspect of ancestor; IDA direct assay; IEA electronic annotation; IPI physical interaction

Genes annotated directly (14):
- arp9 (SWI/SNF and RSC complex subunit Arp9): part of, IDA PMID:18622392; IPI PMID:18622392
- ssr2 (SWI/SNF and RSC complex subunit Ssr2): part of, IDA PMID:18622392; IPI PMID:18622392; IEA
- snf21 (RSC-type complex ATPase Snf21): part of, IDA PMID:18622392; IPI PMID:18622392
- rsc1 (RSC complex bromodomain subunit Rsc1): part of, IDA PMID:18622392; IPI PMID:18622392; IEA; IBA
- ssr1 (SWI/SNF and RSC complex subunit Ssr1): part of, IDA PMID:18622392; IPI PMID:18622392; IEA
- rsc7 (RSC complex subunit Rsc7): part of, IDA PMID:18622392; IPI PMID:18622392; IBA
- rsc9 (RSC complex subunit Rsc9): part of, IDA PMID:18622392; IPI PMID:18622392; IBA
- arp42 (SWI/SNF and RSC complex subunit Arp42): part of, IDA PMID:18622392; IPI PMID:18622392
- rsc4 (RSC complex bromodomain subunit Rsc4): part of, IDA PMID:18622392; IPI PMID:18622392; IEA; IBA
- rsc58 (RSC complex subunit Rsc58): part of, IDA PMID:18622392; IPI PMID:18622392; IBA
- ssr4 (SWI/SNF and RSC complex subunit Ssr4): part of, IDA PMID:18622392; IPI PMID:18622392
- snf5 (SWI/SNF complex subunit Snf5): part of, IBA
- sfh1 (RSC complex subunit Sfh1): part of, IDA PMID:18622392; IPI PMID:18622392; IBA
- ssr3 (SWI/SNF and RSC complex subunit Ssr3): part of, IDA PMID:18622392; IPI PMID:18622392
